microRNA set: positive regulation of oxidative phosphorylation uncoupler activity (GO:2000277)
Species: Mus musculus
Database: miEAA, GO Annotations indirect mature

microRNAs (10):
mmu-miR-3473a, mmu-let-7b-5p, mmu-miR-363-5p, mmu-miR-185-5p, mmu-miR-150-5p, mmu-miR-466o-3p, mmu-miR-882, mmu-miR-466f-3p, mmu-miR-466m-3p, mmu-miR-696
